Organism: Homo sapiens
Source: Enrichr library Orphanet Augmented 2021
Set type: genes associated with a disease
Resource: http://www.orphadata.org/

Genes (102):
- DBX2 (developing brain homeobox 2)
- SPRR4 (small proline rich protein 4)
- ACSBG1 (acyl-CoA synthetase bubblegum family member 1)
- CDHR1 (cadherin related family member 1)
- CYP4F22 (cytochrome P450 family 4 subfamily F member 22)
- PPP2R2C (protein phosphatase 2 regulatory subunit Bgamma)
- KRT2 (keratin 2)
- ASPRV1 (aspartic peptidase retroviral like 1)
- PTPRZ1 (protein tyrosine phosphatase receptor type Z1)
- LGALS7B (galectin 7B)
- SPRR2G (small proline rich protein 2G)
- LCE2D (late cornified envelope 2D)
- OLFM1 (olfactomedin 1)
- CLEC2A (C-type lectin domain family 2 member A)
- POU3F1 (POU class 3 homeobox 1)
- KPLCE (KPRP N-terminal and LCE C-terminal like protein)
- CHST8 (carbohydrate sulfotransferase 8)
- S100A7A (S100 calcium binding protein A7A)
- KRT25 (keratin 25)
- ZDHHC22 (zDHHC palmitoyltransferase 22)
- SEZ6L (seizure related 6 homolog like)
- ARHGEF4 (Rho guanine nucleotide exchange factor 4)
- DSC1 (desmocollin 1)
- PSAPL1 (prosaposin like 1)
- WFDC5 (WAP four-disulfide core domain 5)
- LCE1D (late cornified envelope 1D)
- SPRR2E (small proline rich protein 2E)
- FRG2HP (FSHD region gene 2 family member H, pseudogene)
- CRHR1 (corticotropin releasing hormone receptor 1)
- CDH22 (cadherin 22)
- PYDC1 (pyrin domain containing 1)
- LCE3D (late cornified envelope 3D)
- AADACL2 (arylacetamide deacetylase like 2)
- SCGB2A2 (secretoglobin family 2A member 2)
- ELMOD1 (ELMO domain containing 1)
- SLC24A3 (solute carrier family 24 member 3)
- CRCT1 (cysteine rich C-terminal 1)
- HRH3 (histamine receptor H3)
- BNIPL (BCL2 interacting protein like)
- LCE2B (late cornified envelope 2B)
- ADCYAP1R1 (ADCYAP receptor type I)
- CERS3 (ceramide synthase 3)
- APCDD1 (APC down-regulated 1)
- FLG2 (filaggrin 2)
- LRIT2 (leucine rich repeat, Ig-like and transmembrane domains 2)
- XKR7 (XK related 7)
- RPTN (repetin)
- IL38 (interleukin 38)
- STAC2 (SH3 and cysteine rich domain 2)
- KRT1 (keratin 1)
- SERPINA12 (serpin family A member 12)
- PCSK2 (proprotein convertase subtilisin/kexin type 2)
- SLURP1 (secreted LY6/PLAUR domain containing 1)
- LCE5A (late cornified envelope 5A)
- KRT77 (keratin 77)
- SPTSSB (serine palmitoyltransferase small subunit B)
- DDX25 (DEAD-box helicase 25)
- CALML5 (calmodulin like 5)
- ACER1 (alkaline ceramidase 1)
- RGMA (repulsive guidance molecule BMP co-receptor a)
- PLA2G4E (phospholipase A2 group IVE)
- NSG1 (neuronal vesicle trafficking associated 1)
- GPR12 (G protein-coupled receptor 12)
- LCE1A (late cornified envelope 1A)
- LCE4A (late cornified envelope 4A)
- PGLYRP3 (peptidoglycan recognition protein 3)
- FSTL4 (follistatin like 4)
- LIPK (lipase family member K)
- FAM25BP (family with sequence similarity 25 member B, pseudogene)
- KPRP (keratinocyte proline rich protein)
- TMPRSS11F (transmembrane serine protease 11F)
- BPIFC (BPI fold containing family C)
- LCE1C (late cornified envelope 1C)
- GRIK3 (glutamate ionotropic receptor kainate type subunit 3)
- CASP14 (caspase 14)
- DSG1 (desmoglein 1)
- LCE1E (late cornified envelope 1E)
- LCE3E (late cornified envelope 3E)
- NEU2 (neuraminidase 2)
- RTN1 (reticulon 1)
- SDR9C7 (short chain dehydrogenase/reductase family 9C member 7)
- DPP6 (dipeptidyl peptidase like 6)
- LY6G6C (lymphocyte antigen 6 family member G6C)
- SPRR2B (small proline rich protein 2B)
- GALNT16 (polypeptide N-acetylgalactosaminyltransferase 16)
- LCE1B (late cornified envelope 1B)
- LCE6A (late cornified envelope 6A)
- NHLH2 (nescient helix-loop-helix 2)
- FAM25A (family with sequence similarity 25 member A)
- A2ML1 (alpha-2-macroglobulin like 1)
- LORICRIN (loricrin cornified envelope precursor protein)
- LCE2C (late cornified envelope 2C)
- LCE2A (late cornified envelope 2A)
- LCE1F (late cornified envelope 1F)
- PDZD4 (PDZ domain containing 4)
- SOX21 (SRY-box transcription factor 21)
- KRTDAP (keratinocyte differentiation associated protein)
- RUNDC3A (RUN domain containing 3A)
- INSYN1 (inhibitory synaptic factor 1)
- ATP13A5 (ATPase 13A5)
- BMP7 (bone morphogenetic protein 7)
- SERPINB12 (serpin family B member 12)

Set: Peeling skin syndrome type A ORPHA:263548
